microRNA set: T-Lymphocytes Regulatory
Species: Mus musculus
Database: miEAA, miRWalk Organs mature

microRNAs (3):
mmu-miR-155-5p, mmu-miR-146a-5p, mmu-miR-142a-3p
